Organism: Homo sapiens
Source: Harmonizome dataset NURSA Protein-Protein Interactions
Set type: interacting protein
Association: protein-protein associations by co-occurrence of proteins in complexes recovered using IP-MS
Measurement: protein complex by immuno-precipitation followed by mass spectrometry

Genes (1):
- PPP1R12A (protein phosphatase 1 regulatory subunit 12A)

Gene set: PPP1CB
protein phosphatase 1, catalytic subunit, beta isozyme. The protein encoded by this gene is one of the three catalytic subunits of protein phosphatase 1 (PP1). PP1 is a serine/threonine specific protein phosphatase known to be involved in the regulation of a variety of cellular processes, such as cell division, glycogen metabolism, muscle contractility, protein synthesis, and HIV-1 viral transcription. Mouse studies suggest that PP1 functions as a suppressor of learning and memory. Two alternatively spliced transcript variants encoding distinct isoforms have been observed. [provided by RefSeq, Jul 2008] (NCBI Entrez Gene Database, 5500)
Link: http://www.ncbi.nlm.nih.gov/gene/5500
